Organism: Homo sapiens
Source: miEAA, GO Annotations mature

microRNAs (1):
- hsa-miR-339-5p

microRNA set: negative regulation of endopeptidase activity (GO:0010951)
